Finding of Mean Corpuscular Hemoglobin
Homo sapiens, DisGeNET, curated associations

UMLS: C1261502
Class: Finding

Associated genes (13):
- HFE (homeostatic iron regulator): score 0.40; GENOMICS_ENGLAND; 1 papers
- ACADVL (acyl-CoA dehydrogenase very long chain): score 0.30; GENOMICS_ENGLAND; 1 papers
- AGL (amylo-alpha-1,6-glucosidase and 4-alpha-glucanotransferase): score 0.30; GENOMICS_ENGLAND; 1 papers
- SLC25A4 (solute carrier family 25 member 4): score 0.30; GENOMICS_ENGLAND; 0 papers
- ETFA (electron transfer flavoprotein subunit alpha): score 0.30; GENOMICS_ENGLAND; 1 papers
- ETFB (electron transfer flavoprotein subunit beta): score 0.30; GENOMICS_ENGLAND; 1 papers
- ETFDH (electron transfer flavoprotein dehydrogenase): score 0.30; GENOMICS_ENGLAND; 1 papers
- FAH (fumarylacetoacetate hydrolase): score 0.30; GENOMICS_ENGLAND; 1 papers
- GLA (galactosidase alpha): score 0.30; GENOMICS_ENGLAND; 1 papers
- HADHA (hydroxyacyl-CoA dehydrogenase trifunctional multienzyme complex subunit alpha): score 0.30; GENOMICS_ENGLAND; 1 papers
- HADHB (hydroxyacyl-CoA dehydrogenase trifunctional multienzyme complex subunit beta): score 0.30; GENOMICS_ENGLAND; 1 papers
- MLYCD (malonyl-CoA decarboxylase): score 0.30; GENOMICS_ENGLAND; 1 papers
- MYLK2 (myosin light chain kinase 2): score 0.30; GENOMICS_ENGLAND; 0 papers
